Set: COVID19-M protein host PPI from Krogan
Species: Homo sapiens
Database: Enrichr library COVID-19 Related Gene Sets 2021
Set type: gene sets from coronavirus studies: infection signatures, host interactors and screen hits
Resource: https://maayanlab.cloud/covid19/

Genes (30):
REEP6, TUBGCP2, TARS2, PITRM1, ATP6V1A, FASTKD5, SLC30A9, BZW2, AAR2, INTS4, STOM, REEP5, AKAP8L, PSMD8, FAM8A1, SLC25A21, ACADM, SLC30A7, ATP1B1, ANO6, RTN4, PMPCA, GGCX, ETFA, COQ8B,
YIF1A, TUBGCP3, PMPCB, AASS, SAAL1
